uracil:monoatomic cation symporter activity
Pseudomonas aeruginosa PAO1, Gene Ontology annotations

Enables the transfer of a solute or solutes from one side of a membrane to the other according to the reaction: uracil(out) + cation(out) = uracil(in) + cation(in).

Identifier: GO:0015505
Parent terms: is a uracil transmembrane transporter activity; is a nucleobase:monoatomic cation symporter activity
Aspect: molecular function
Evidence codes: IBA biological aspect of ancestor

Genes annotated directly (1):
- uraA (uracil permease): enables, IBA
